Curated Gene Ontology annotations of one organism
Evidence codes: EXP inferred from experiment; ISS sequence or structural similarity

(3R)-hydroxyacyl-[acyl-carrier-protein] dehydratase activity (molecular function, GO:0019171)
- hexB (Fatty acid synthase beta subunit hexB): enables, ISS

3-oxoacyl-[acyl-carrier-protein] reductase (NADPH) activity (molecular function, GO:0004316)
- hexA (Fatty acid synthase alpha subunit hexA): enables, ISS

5'-hydroxyaverantin dehydrogenase activity (molecular function, GO:0140396)
- adhA (5'-hydroxyaverantin dehydrogenase): enables, ISS

[acyl-carrier-protein] S-acetyltransferase activity (molecular function, GO:0004313)
- hexB: enables, ISS

averantin hydroxylase activity (molecular function, GO:0140395)
- avnA (Averantin hydroxylase): enables, ISS

enoyl-[acyl-carrier-protein] reductase (NADH) activity (molecular function, GO:0004318)
- hexB: enables, ISS

fatty-acyl-CoA synthase activity (molecular function, GO:0004321)
- hexA: enables, ISS
- hexB: enables, ISS

norsolorinate anthrone synthase activity (molecular function, GO:0102973)
- pksA (Norsolorinic acid synthase): enables, ISS

norsolorinic acid ketoreductase activity (molecular function, GO:0140393)
- Nor1 (Norsolorinic acid ketoreductase nor1): enables, ISS

versicolorin B desaturase activity (molecular function, GO:0140398)
- verB (Versicolorin B desaturase): enables, ISS

versicolorin B synthase activity (molecular function, GO:0046572)
- vbsA (Versicolorin B synthase): enables, ISS

versiconal hemiacetal acetate esterase activity (molecular function, GO:0140397)
- Est1 (Versiconal hemiacetal acetate esterase): enables, ISS

cytoplasm (cellular component, GO:0005737)
- veA (Developmental and secondary metabolism regulator veA): located in, ISS

nucleus (cellular component, GO:0005634)
- stuA (Cell pattern formation-associated protein stuA): located in, ISS
- veA: located in, ISS

plasma membrane (cellular component, GO:0005886)
- dotC (Efflux pump dotC): located in, EXP PMID:22069539

vacuolar membrane (cellular component, GO:0005774)
- dotC: located in, EXP PMID:22069539

vacuole (cellular component, GO:0005773)
- Nor1: located in, ISS

Organism: Dothistroma septosporum NZE10
